Curated gene-disease associations, Comparative Toxicogenomics Database
Organism: Homo sapiens

INTELLECTUAL DEVELOPMENTAL DISORDER, X-LINKED 98: NEXMIF (OMIM 300912)
INTELLECTUAL DEVELOPMENTAL DISORDER, X-LINKED 99: USP9X (OMIM 300919)
INTELLECTUAL DEVELOPMENTAL DISORDER, X-LINKED 99, SYNDROMIC, FEMALE-RESTRICTED: USP9X (OMIM 300968)
INTELLECTUAL DEVELOPMENTAL DISORDER, X-LINKED, SYNDROMIC 13: MECP2 (OMIM 300055)
INTELLECTUAL DEVELOPMENTAL DISORDER, X-LINKED, SYNDROMIC 33: TAF1 (OMIM 300966)
INTELLECTUAL DEVELOPMENTAL DISORDER, X-LINKED, SYNDROMIC 34: NONO (OMIM 300967)
INTELLECTUAL DEVELOPMENTAL DISORDER, X-LINKED, SYNDROMIC, BAIN TYPE: HNRNPH2 (OMIM 300986)
INTELLECTUAL DEVELOPMENTAL DISORDER, X-LINKED, SYNDROMIC, CABEZAS TYPE: CUL4B (OMIM 300354)
INTELLECTUAL DEVELOPMENTAL DISORDER, X-LINKED, SYNDROMIC, KUMAR TYPE: THOC2 (OMIM 300957)
INTELLECTUAL DEVELOPMENTAL DISORDER, X-LINKED, SYNDROMIC, NASCIMENTO TYPE: UBE2A (OMIM 300860)
INTELLECTUAL DEVELOPMENTAL DISORDER, X-LINKED, SYNDROMIC, RAYMOND TYPE: ZDHHC9 (OMIM 300799)
INTELLECTUAL DEVELOPMENTAL DISORDER, X-LINKED, SYNDROMIC, SNIJDERS BLOK TYPE: DDX3X (OMIM 300958)
INTERSTITIAL LUNG AND LIVER DISEASE: MARS1 (OMIM 615486)
INTERSTITIAL NEPHRITIS, KARYOMEGALIC: FAN1 (OMIM 614817)
IRAK4 Deficiency: IRAK4 (OMIM 607676)
Ichthyosiform erythroderma, Brocq congenital, nonbullous form: ALOX12B (OMIM 242100); ALOXE3 (OMIM 242100)
Ichthyosis: GJB2 (PMID 16172043); PNPLA1 (PMID 22246504); SUPV3L1 (PMID 19145458)
Ichthyosis Bullosa of Siemens: KRT2 (OMIM 146800)
Ichthyosis Vulgaris: FLG (PMID 17417636, 24061166)
Ichthyosis follicularis atrichia photophobia syndrome: MBTPS2 (OMIM 308205)
Ichthyosis hystrix, Curth Macklin type: KRT1 (OMIM 146590)
Ichthyosis prematurity syndrome: SLC27A4 (OMIM 608649)
Ichthyosis with hypotrichosis, autosomal recessive: ST14 (PMID 17273967, 18445049)
Ichthyosis, Cyclic, with Epidermolytic Hyperkeratosis: KRT10 (OMIM 607602)
Ichthyosis, Lamellar, 5: ALOXE3 (OMIM 606545)
Ichthyosis, Leukocyte Vacuoles, Alopecia, And Sclerosing Cholangitis: CLDN1 (OMIM 607626)
Ichthyosis, X-Linked: STS (PMID 10679952, 14641695, 9623797)
IgA Vasculitis: C3 (PMID 1353212); PLAU (PMID 12671112, 9002298)
Ileitis: IL10 (PMID 27580383); ITGAM (PMID 10647630); P2RX7 (PMID 36157120)
Imerslund-Grasbeck syndrome: CUBN (OMIM 261100)
Iminoglycinuria: SLC36A2 (OMIM 242600); SLC6A20 (PMID 21572414)
Immune Complex Diseases: C1QA (PMID 8840296); IFNG (PMID 1825860); MASP2 (PMID 12904520)
Immune Dysregulation, Polyendocrinopathy, Enteropathy, X-Linked Syndrome: FOXP3 (PMID 27783946)
Immune dysfunction with T-cell inactivation due to calcium entry defect 1: ORAI1 (OMIM 612782)
Immune dysfunction with T-cell inactivation due to calcium entry defect 2: STIM1 (OMIM 612783)
Immunodeficiency due to Defect in CD3-Zeta: CD247 (OMIM 610163)
Immunodeficiency due to Defect in MAPBP-Interacting Protein: LAMTOR2 (OMIM 610798)
Immunoglobulin a deficiency 2: TNFRSF13B (OMIM 609529)
Inappropriate ADH Syndrome: AVP (PMID 112579, 6920297)
Inclusion Body Myopathy 3, Autosomal Dominant: MYH2 (OMIM 605637)
